Transcription factor: DDB1 (damage specific DNA binding protein 1)
Species: Homo sapiens
Database: TFLink, small- and large-scale evidence

Targets (1):
CDKN2A
